# Epithelial cell, Endometrium

Organism: Homo sapiens
Source: CellMarker 2.0
Tissue: Endometrium
Condition: normal

Marker genes (4):
- CDH1 (cadherin 1): experiment (PMID 33685511)
- EPCAM (epithelial cell adhesion molecule): experiment (PMID 33685511)
- FUT4 (fucosyltransferase 4): reported as SSEA-1; experiment (PMID 23847113)
- KRT7 (keratin 7): experiment (PMID 33685511)

Cell Ontology: CL:0000066
Papers: SSEA-1 isolates human endometrial basal glandular epithelial cells: phenotypic and functional characterization and implications in the pathogenesis of endometriosis. Human reproduction (Oxford, England) 2013 (PMID 23847113) | Single-cell transcriptomic analysis of eutopic endometrium and ectopic lesions of adenomyosis. Cell & bioscience 2021 (PMID 33685511)
